# response to gamma radiation

Organism: Macaca mulatta
Source: Gene Ontology annotations
Aspect: biological process
Evidence codes: IEA electronic annotation

Any process that results in a change in state or activity of a cell or an organism (in terms of movement, secretion, enzyme production, gene expression, etc.) as a result of a gamma radiation stimulus. Gamma radiation is a form of electromagnetic radiation (EMR) or light emission of a specific frequency produced from sub-atomic particle interaction, such as electron-positron annihilation and radioactive decay. Gamma rays are generally characterized as EMR having the highest frequency and energy, and also the shortest wavelength, within the electromagnetic radiation spectrum.

Genes annotated directly: involved in, IEA (5):
PRKAA1, DCUN1D3, TP53, LOC716070, MEN1

Further genes annotated to more specific terms (14):
WRN, ATR, MAP3K20, MDM2, HSF1, HRAS, XRCC6, ATM, TSPYL5, EGR1, XRCC5, TMEM109, RPL26, YAP1

Identifier: GO:0010332
Parent terms: is a response to ionizing radiation
Child terms with annotated genes: cellular response to gamma radiation (15)
